GO term: leucine-tRNA ligase activity
Species: Dictyostelium discoideum
Database: Gene Ontology annotations
Description: Catalysis of the reaction: leucine + ATP + tRNA(Leu) = AMP + diphosphate + 2 H+ + Leu-tRNA(Leu).
Identifier: GO:0004823
Synonyms: leucyl-tRNA synthetase activity
Parent terms: is a aminoacyl-tRNA ligase activity
Aspect: molecular function
Evidence codes: IBA biological aspect of ancestor; IEA electronic annotation; ISS sequence or structural similarity

Genes annotated directly (2):
- leuS (leucine-tRNA ligase): enables, IEA; ISS; IBA
- mleuS (leucine-tRNA ligase): enables, IEA; ISS; IBA
